ADH4 (Homo sapiens): relations recorded in curated interaction databases

ADH4 interacts with APP (BioGRID) [PMID 21832049]; BRD3 (BioGRID) [PMID 31753913]; HNF1A (BIND) [PMID 14988562]; RPL35 (BioGRID) [PMID 21988832]; TRIM69 (IntAct) [PMID 32296183]; YWHAE (BioGRID) [PMID 20462248]; ZRANB1 (BioGRID) [PMID 35944360].